Organism: Rattus norvegicus
Source: Gene Ontology annotations
Aspect: biological process
Evidence codes: IDA direct assay; IEP expression pattern

Genes annotated directly (1):
- Tent2 (terminal nucleotidyltransferase 2): involved in, IDA (occurs in glutamatergic synapse; occurs in hippocampal formation) PMID:22727665; IEP (occurs in glutamatergic synapse; occurs in hippocampal formation) PMID:22727665

GO term: RNA polyadenylation at postsynapse
A polyadenylation event (the enzymatic addition of a sequence of adenylyl residues at the 3' end of an RNA molecule) that takes place at a postsynapse.
Identifier: GO:0140235
Parent terms: is a RNA processing
